GOBP_MALE_SEX_DIFFERENTIATION
Mus musculus, MSigDB 2026.2.Mm, GO biological process

male sex differentiation

Exact source: GO:0046661

Members (208):
Wnt2b, Adam1a, Adam20, Esr1, Gm17266, Sox9, Adam32, Smad4, Ncoa1, Ubb, Wdr48, Adam39, Mir184, Rara, Tgfb2, Fgf8, Six4, Gmnc, Fgf9, Bcl2l1, Adam34l, Bcl2l11, Sgms1, Ntrk1, Safb2,
Nhlh2, Gata4, Hmgb2, Prps1, Mir144, Cd2ap, Hoxa9, Rnase10, Hoxa11, Bmpr1a, Sfrp1, Jmjd1c, Bik, Dmrt1, Ctnna1, Nr5a1, Crkl, Smad5, Arid4b, Adam18, Pdgfra, Rab13, Nr0b1, Scx, Fkbp4,
Wnt4, Cbl, Klhl10, Ctnnb1, Flna, Scaper, Kit, Adam1b, Hoxa13, Ing2, Arid5b, Aspm, Smad9, Nr3c1, Spata2, Hoxd13, Fanca, Plekha1, Adam25, Gata6, Lgr4, Adam3, Arid4a, Tgfbr1, Eif2s3y,
Fndc3a, Nupr1, Hsd17b4, Mir193a, Rbp4, Ctsl, Asmt, Tmf1, Lhx9, Lhfpl2, Stat5a, Fer, Amhr2, Mir455, Csmd1, Adam2, Cited2, Adam24, Cst3, Mir202, Kitl, Nkx3-1, Rec8, Bax, Fance,
Adam5, Adam6b, Mettl13, Gata3, Dhh, Dhx37, Adgrg1, Tex15, Lrp2, Bcl2, Tex19.2, Ercc1, Amh, Stat5b, Mmp14, Nup210l, Msh2, Dhcr24, Eif2s2, Bok, Atn1, Esr2, Kdr, Map7, Odad3,
Adam26b, Inha, Sox3, Rhobtb3, Shh, Acvr2a, Greb1l, Ccnd1, Mamld1, Rxfp2, Cftr, Fshr, Tbx3, Ccno, Sycp2, Ybx3, Lhcgr, Tlr9, Srd5a1, Hmga2, Gja1, Atrx, Dmrt3, Ar, Sema3a,
Akap9, Nkx2-1, Ago4, Bmp5, Bcl2l2, Adam21, Gata1, Axdnd1, Tbc1d20, Kdm5a, Patz1, Sgpl1, Adam29, Hoxa10, Adam26a, Tex11, Wt1, Asb1, Tsx, Icam1, Zfpm2, Mcidas, Tfap2c, Col9a3, Sf1,
Brip1, Wnt5a, Fshb, Star, Ahsg, Bmp6, Tesc, Srd5a2, Dnaaf3, Sox8, Inhbb, Kif18a, Adrm1, Tex19.1, Nr5a2, Sry, Insl6, Spink2, Tcf21, Dnaaf11, Sfrp2, Ace, Fgf10, Ren1, Il1a,
Insr, Gfra1, Inhba, Insl3, Prdx4, Rad21l, Sox2, Wnt9b
